Organism: Homo sapiens
Source: miEAA, GO Annotations indirect mature

microRNAs (5):
hsa-miR-2355-5p, hsa-miR-26b-5p, hsa-miR-3938, hsa-miR-6731-3p, hsa-miR-676-3p

microRNA set: calcium oxalate binding (GO:0046904)
